# NONHSAG037206

Organism: Homo sapiens
Source: miEAA, NPInter precursor

microRNAs (7):
hsa-mir-181c, hsa-mir-181d, hsa-mir-206, hsa-mir-320a, hsa-mir-411, hsa-mir-421, hsa-mir-448
